ZSCAN25 (zinc finger and SCAN domain containing 25)
Homo sapiens, ChEA3 tissue library, retina

Content: genes co-expressed with the factor in samples of this tissue

Co-expressed genes (300):
IQCC TRMT44 JRK DNAJC24 BMS1P2 LSM8 RP11-188C12.2 EBLN2 ZNF852 TAS2R4 RP11-1023L17.1 SLC35E2A MED17 CNOT10 RP11-705C15.2 WDR33 INTS4 AC009967.3 AC092881.1 CTD-2179L22.1 MTBP ING5 NRARP GUSBP3 TRMT10B
TTC23L ZNF35 GGNBP1 STKLD1 PHF14 PRH2 RP11-1264N5.1 SEPSECS TAS2R19 KCNMB3 SLC23A1 CNTLN TAS2R20 UBE3D NUP35 MUTYH TAS2R10 ITGB3BP MTERF1 TAS2R3 GUSBP4 ZNF140 MSS51 NFRKB TAS2R31
ANKRD20A2P CNOT2 SLCO5A1 ZNF670 RP11-677M14.6 PRSS48 RPL7P7 KNOP1P2 TAS2R64P AP004289.1 ZFP69 FAM117B RP11-974F13.5 KCNRG GPHRB IFT56 RP11-157K17.5 WDR5B CCDC138 PVRIG PHB1P2 RP11-295P9.13 GAPDHP42 RP11-160A9.3 LFNG
ZPBP2 KRT18P31 RP11-767L7.1 INVS RP11-731D1.1 RP11-393I2.2 UBR5 RP11-114M5.1 PRSS37 COA1 NSUN6 MRPL22P1 RP4-633I8.3 RIF1 GUSBP2 FANCC FSAF1 TRIM13 WDR27 UQCRHL RP11-631M6.3 POLR2J4 SEPTIN7P6 NUDT13 THADA
FAM186B NUP160 ADAM1B AC159540.14 IMMP1L ANGPTL3 EED SLC38A9 LDHAL6A DBR1 TAF1A RP11-576C12.1 NANOGP5 TAS2R15P TAS2R13 AC006994.1 AP004289.2 TAS2R5 OTUD4P1 PHF20L1 MTF2 CEP83 ACVR2B RP1-283E3.4 UMPS
TSPYL6 BTG1P1 AC019070.1 HADHAP1 AC092835.2 ADGRA3 AC073052.1 CCT6A3P RP11-667M19.9 TFDP2 ZNF517 ZNF786 RP11-175P13.3 MTHFD2L RP11-351O1.4 RP11-342L8.2 TRA2B MINDY4 KDM5A PTCD3 ZC3H12C DCLRE1C RP11-834C11.7 ILF2P1 GPHRA
RP11-124L9.1 AC005154.7 DCAF16 PSAPL1 RP11-486G15.1 CPSF6 PPP1R8P1 ZNF669 AGO1 TAS2R18P AC006042.8 ZNF713 RP11-144O23.8 TAS2R46 RP11-767L7.2 RP11-173G21.1 MED28 STAG3 GTF2H2C MRPL42 GNRHR SLC10A7 AC079807.3 TAS2R12P PAPOLG
SNX13 GUSBP1 RP11-12A20.4 TBC1D7 AC140076.1 RP11-311B14.1 MYO16 BTNL2 COX19 SNRPGP18 RP11-144C15.2 RP11-312B8.2 HMGB1P41 TAS2R50 RP11-573M3.3 RP11-673D15.7 PHYKPL RP11-119F7.3 EXOSC3 GVQW1 NGLY1 RP5-916O11.3 TMEM218 AC003989.4 ZBTB10
ARHGEF19 RP11-278C7.1 RP11-216N14.7 OFD1P17 CEP57L1 ATXN7L1 RP11-46A10.8 CDH12P2 RPL32P3 RP11-100G15.12 AL136097.1 CTC-493P15.2 RP11-46A10.6 YEATS2 ZNF3 E2F5 MISFA PIGFP2 KRT18P63 TAS2R9 RPL7P11 PHIP HNRNPRP1 PNPT1P1 SHOC1
RPL21P32 CTC-563A5.4 SMARCC1 TAFA2 CLDN20 BTF3P12 ACTG1P18 FABP7P1 RP11-820K3.2 CHD7 RP4-591B8.2 RP4-682C21.2 RBM45 EMC3-AS1 AP004290.1 TAS2R14 SRP72P2 RP11-83A24.1 RP11-524C21.1 RP5-966M1.7 TNPO1P1 ZSCAN4 RP11-380G5.3 RP11-174F8.1 RPL17P19
UBXN8 TIRAP OSBPL9P4 KRT17P8 EGFL8 RP11-477E3.2 RBM12B RIMKLBP2 ZNF740 SPATA1 RP11-216N14.5 NRIP2 RP11-613F22.6 SP3 RP3-472M2.2 TRDMT1 RP11-815J4.6 AC073109.2 CFAP20DC RP11-263K4.1 ANKRD50 ATM LCORL MAPK6P3 RP3-415N12.1
LRRC70 DDX18P5 AC074367.1 RP5-1147A1.2 CBR4 RP11-488L18.3 AC018463.4 ATF7IP C8orf44 CPLANE1 GS1-165B14.2 ZNF454 ABCA11P IL18BP CTD-2339M3.1 AGBL3 SLC2A3P2 EEF1B2P7 SUGT1P2 GJA1P1 RP4-728D4.3 RP4-635A23.4 FEN1P1 ANKRD36C CBX5P1
